Set: NEK9
Species: Homo sapiens
Database: Harmonizome dataset Pathway Commons Protein-Protein Interactions
Description: NIMA-related kinase 9.  (NCBI Entrez Gene Database, 91754)
Link: http://www.ncbi.nlm.nih.gov/gene/91754
Set type: interacting protein
Association: protein-protein associations from low-throughput or high-throughput protein-protein interaction data
Measurement: association by data aggregation

Genes (1728):
VPS28, IKBKG, CKAP5, ARHGAP17, IPO8, RPS6KA6, FNBP1L, RPL7, GOLPH3, RPS5, DCK, SNX12, TSC1, KRT6A, ATP5PO, QPCT, DNM1, FLNA, LARP1, MAP2K3, PSMD2, KRT31, CANX, PSMD6, RPL26L1,
VPS26A, STEAP3, MARK1, SUCLG1, RPL13, ERBB3, RPL7L1, ATL3, PRKAA1, RBX1, TFG, MTOR, GAPVD1, SDHA, MAPK9, AFF4, DARS1, FBXW8, PLA2G4A, YWHAQ, CDC5L, DDX3X, ACOX3, TIMM50, OSBP,
MOB4, EIF4A1, HEATR3, GARS1, CSTB, KRT76, ZFPL1, PGAM2, ABL1, CNOT10, CSNK1D, SNAP23, ACTA2, ELMO2, CFL1, CSTF3, ALDH2, STK39, RAB5B, DHCR24, SCAMP3, PSMB1, GOLGA7, RDX, LDHA,
AARS1, HACD3, PABPC1, DEFA1, RPF2, SEC23B, ILF2, CREB3L2, NIP7, HNRNPR, ZNF121, ESYT1, MAPKAPK2, GYS1, TTC27, SMARCC1, ENO1, IST1, FOXK1, PLEC, GPI, RPS16, CYP2C8, OLA1, SNRPF,
SUN2, GYG1, GTF3C1, HSPA1L, FBXW7, YWHAB, GDI1, FDFT1, P4HB, RHOT2, ANKFY1, BIN1, DIMT1, MPO, PDXK, ADRM1, OGDHL, ERLIN1, ESYT2, HSDL2, LAMTOR3, DYNC1LI1, HASPIN, CSNK2A2, STXBP2,
AP3B1, RAB7A, FLG2, COG4, HUWE1, STXBP3, CSK, CDC23, AURKA, DNAJB1, EEF1A2, KCTD12, PSME3, INSR, TTN, COPE, TSLIG3A, DOCK5, HSP90AB2P, NPM1, KRT6B, PSEN1, MAPKAP1, NUP188, XRN2,
CDC37, ECH1, DTNBP1, ULK3, PHLDA2, EXOSC10, SERPINB3, SYK, ZMYM4, ATAD3C, EXPH5, ACTN2, MIF, ATP2B1, MYBBP1A, NDUFS1, RBM4B, SLC1A5, LPCAT1, NIPSNAP2, TLK2, ROCK2, BLOC1S1, ACAP2, ACTL6A,
ARHGAP18, PTBP1, LGALS3BP, RPN1, SERPINB4, KNTC1, TP53BP1, PSMC2, NUDT21, YAE1, FGD4, ALDH1L2, SLC25A24, PRKDC, EPHB4, PEBP1, PURA, BMP2K, PSMA5, HDAC2, HSPA7, RANBP6, PPP1CC, PSMD4, FTO,
CASK, KBTBD7, ATP1A4, RPS23, RPL4, CPT1A, RIN1, CLPB, RPL24, TAGLN2, HAX1, ATP1A2, KRT13, NOC3L, RSU1, RTCB, AGO2, SIK3, CKB, GNAS, CDC42BPB, EIF2AK2, RPS14, NDUFA8, SERPINB2,
EIF3J, NOM1, PPP2R1A, SF3B3, KTN1, PLOD1, PTK2B, SNX4, CDC42, SMC3, EGFR, PSMC6, ETFA, POF1B, GADD45GIP1, BRAF, RPLP2, HNRNPD, ITPK1, CBR3, KHDRBS1, RAP2B, DAP3, KRT75, NIPSNAP1,
EPHB3, CUX1, CAT, U2AF2, DGKQ, FERMT1, CDK5, PRPH, EPB41L5, RPS2, ERCC3, BAG6, SRPRA, FYN, ECSIT, RINT1, RAB35, NDUFS2, GTF3C3, SDHB, ERLIN2, NDUFS3, SH3GLB2, KRT9, CYFIP1,
TNPO1, PSMA2, RPLP1, DSG4, HNRNPC, ATP2A2, BZW2, SPTBN1, NTRK1, KRT16, MOV10, COA6, PSMC1, RPS7, TBC1D2B, LEMD3, PFKP, ALDOA, UBC, ARB2A, ACTN4, COPG1, ATF2, FAR1, ALDH9A1,
STX12, RPL37A, PLK4, RCN2, TRMT1L, RMND1, IRF9, CPLX1, C2CD5, TIAL1, RCC2, ZC3HAV1L, RPL12, OSBPL8, RPL10, SNRPE, AZI2, TRAPPC3, XPO1, MAPK1, CSDE1, EBNA1BP2, RFC3, TYK2, DNAJB6,
SEPTIN8, KRT80, CHTF18, EP400, DYNC2I1, NIF3L1, RHOA, DNAJA3, OXSR1, CCT8, RPL36, LSM2, PTPN14, TXN, GOLPH3L, MTPN, MYO9A, DOP1B, MYC, UBA1, NLK, YIF1A, PRDX3, CDK12, POM121,
PABPC4, SLIT2, DNAJC9, RAB18, SRSF7, HNRNPH2, EIF4A2, NEU1, ANAPC7, MASTL, RBM14, CPSF1, VPS33A, WASHC5, ADK, KPNB1, IRGQ, KIT, GNL3, H2BC13, STX5, NXF1, SMARCB1, HSPA8, RRAS2,
ATP6V0C, CALU, STRN3, SHD, BRD3, SDF4, TRIM21, RPTN, HLA-B, PDIA6, ACVR1B, BCR, URGCP, INPPL1, EEF1A1, HSP90B1, EEF1B2, NUP107, SMC4, POLR2E, HSPA5, ARHGAP8, NAP1L1, RPS10, HACL2,
RABL2A, DDX1, HSPH1, RPL11, HNRNPH3, TPR, PTPN18, NFKB1, MBP, OGDH, ATP5F1C, MSH6, ATP2B2, VPS37B, GAPDH, NUP155, HSP90AA4P, GNA13, FTSJ3, RAB5A, TMEM94, RPS17, PTP4A1, AIMP1, SCFD2,
HIPK1, CSNK2A1, HSPA4L, AP2B1, RAB1B, S100A9, GTF3C2, HSPE1, SLC7A5, SNX3, VPS11, UQCRC2, DOK1, HNRNPAB, HTT, PPP1CB, PSPC1, PLK1, CDIPT, C18orf32, SEC61B, ACAT1, SSBP1, PLIN3, PSMC4,
MELK, ALPK3, POLE, GOLIM4, EHD1, TENM3, VSIG8, RCBTB1, ELOC, NEDD1, GFPT2, GNAI2, RAB8A, MON2, FIG4, PRKCD, POLR2A, TSG101, BAIAP2, RPS6KA2, MATR3, CSNK1G2, KRT3, ATP6V1E1, WDFY1,
KDM1A, TUBAL3, BCAP31, ACTG1, RALB, PPP2R2A, PKMYT1, NCSTN, VPS33B, KLC2, ERGIC3, GBA1, AFG3L2, TJP2, USP9X, CDK13, AP2A2, DPF2, RPS18, CTTNBP2NL, DDX20, EEF1G, DSG1, MAP2K2, PUF60,
MAP3K3, UNC93B1, PRMT1, TF, PLRG1, RRM1, UBE2R2, MVB12A, USO1, VAC14, PSMC3, LLGL1, IPO4, ZMYM3, SFXN3, SNX17, ENO2, ZNF638, PCBP2, TUBA1C, FBL, PSMA3, RCOR1, ARAP3, EPHB1,
NOP2, WASH2P, SFN, MAP1B, ARHGEF26, LYAR, CALML5, SGK3, RO60, H2AC4, NEK11, RHOG, HMMR, SNX7, PIK3R4, SACK1D, RPS3, ARFGEF2, TUBG1, IKBIP, SMC1A, OSBPL11, SNRPD2, EXOC7, PFN1,
STAT1, IRS4, SYNCRIP, RPL31, SCAMP2, EIF3E, NCOA7, THOC6, PDE4A, ANK2, CALM1, RNMT, HSPB1, RBM39, NACA, EIF2AK4, ATG16L1, SLC30A9, STK38, LIMK1, CHTOP, LTF, NEK6, IQGAP3, AGO1,
SNRNP70, CCT7, KNSTRN, GTPBP1, LONP1, RPP30, SNX8, KRT77, NME1, EPPK1, SEPTIN11, SNX27, CEPT1, GLCCI1, HNRNPA1, SNRPD1, RAN, CHI3L1, MAP3K4, TMC1, NUP210, HAUS1, EIF3D, PRDX4, FNIP1,
GRK3, NCAPG, NEK7, CTSD, NUP205, APEH, KRT85, YWHAZ, PABPC3, FLCN, DHCR7, JAK1, TMPO, SRP14, SRRM2, PICK1, PSMB5, AP1B1, SARS1, PDPK1, ACTB, SPTLC1, RAB2A, SEC24C, RPL35A,
HSPA4, CHEK1, PSAP, TMX1, ACACA, EFTUD2, NUP214, XPO5, SH3GL2, APOBEC3B, DNM1L, CSNK1A1L, GNA12, ALDOC, SEC24B, ALAD, HSPA9, SUPT16H, ACVR2B, DNM2, IRAK1, SNRPC, GNAI3, KIF5C, SHOC2,
RPL23A, P4HA1, ACSF2, GRAMD1A, DNAJA1, ALB, DNAJC10, RHOF, GRK2, MCCC2, DHX57, DDB1, TTBK2, PACSIN2, ARG1, EXOC5, ACTN3, PTPN9, PABPN1, LYN, ALDH18A1, MCM3, LPCAT2, TNK2, TXLNA,
BUB3, BCL2L2-PABPN1, PKP1, RPS13, ANXA6, EXOC2, RAP1GDS1, RPS6KA3, GYS2, STX7, SMC2, STK16, RAB15, VPS45, TRRAP, NUDC, TBKBP1, VPS39, RHEB, PITPNM1, IGHM, ARL2, EIF5A2, HSPA1B, TNFRSF14,
SPAG5, KYAT3, AKAP8, PELO, LIN7A, STRIP1, MYOF, ANXA9, CIRBP, CSRP2, TM9SF1, TUFM, MOB1B, MARK4, LIMK2, CLINT1, NAPG, SNX13, ZW10, STBD1, FAM91A1, TGM1, OSBPL3, VPS52, NUP54,
SNX14, MRPS34, CCNB1, ATP6V1G2, RAB25, SNRPA, TBC1D17, HP1BP3, RPL5, BRD4, PTGES2, GALC, MAD2L1, PMF1, SFPQ, RRP1, SNRPD3, ARHGEF7, COPA, RCOR3, RFC1, DYNLRB1, RBM34, POLD1, DYRK1A,
CDK3, TOP1, PPP3CB, PRDX1, XPO4, SNRNP27, GSTP1, SAMHD1, MAP1LC3B, PAICS, DYNC2I2, CARM1, TUBB4B, CTSA, ABL2, IGKV1-5, ADCK1, LRRC8C, MYL6, HSP90AB1, PRKCA, ACOX1, KRT5, ARHGEF10L, PHLDA3,
IGF2BP3, BLMH, FGD3, POLR1A, CAMK2A, PHKG2, DCTPP1, COPZ1, ELAVL1, CSTA, RAB3GAP1, BMPR1A, CYRIA, ACOT8, COG5, SEPTIN7, ATAD3B, STK25, AP2M1, TTC19, ANXA2, ARL15, CLASP2, ZNF281, RPL21,
AMBRA1, H2AZ2, DYNC1I2, NDUFA5, GUCY2F, VARS1, NRDC, NUP42, ALDH3A2, MDM2, EIF4G1, REPS1, RPS20, SPDL1, SKP1, FANCD2, DHX15, SNRPG, TNRC6B, GTF2I, RHOT1, MSH2, HOOK2, NIBAN1, AZGP1,
ARHGEF2, VPS25, MAPK6, RB1, YWHAE, VASP, MLLT1, ACTG2, PLEK2, NUP133, H4C6, EXOC3, KRT71, ALYREF, PSMD7, SIK2, ASS1, GRWD1, CDC42BPG, RAB21, PRR4, BRIX1, VPS18, MTREX, PSMD14,
VPS16, POFUT2, NSF, RPL18, LIN7C, PDCD4, SCCPDH, FAF2, HIP1, KBTBD6, IGF2BP1, GART, H1-0, ARL6IP1, CORO7, EZR, HSPD1, DDX17, USE1, ABR, DNAJA2, ATG7, PCBP1, TANK, MAP3K11,
AP2A1, MOSPD2, RSL1D1, PPP2CB, DPYSL2, PPP2R1B, PCTP, ADAM28, IARS1, DYNLL2, GCDH, GOPC, ATG4A, GNAQ, TAP2, CDK7, APPL2, PPP2R2B, MSH3, CARS1, MCM2, CTPS1, ACLY, ATG3, CDK4,
DCTN2, KPNA4, RPL27, XRCC6, RAE1, YBX3, TAOK3, ARF1, PRDX6, VTA1, SCAMP1, HCK, PRKAR1A, RAB11FIP5, S100A16, TGFBRAP1, TRAP1, COPB1, SLC3A2, ABI1, ATAD3A, SRC, CCNH, LANCL1, ABCD1,
NAGLU, PRKCI, CLK1, ARF4, DLST, BLOC1S2, EEF1D, RUVBL1, WDR62, RPS6, EIF4ENIF1, MAP2K4, SQSTM1, CISD2, GM2A, CLTC, CDSN, PSMD1, CPSF6, CBS, IPO13, MAP1A, HNRNPA0, PHGDH, C8orf33,
HAUS3, SEC31A, NUP98, TPI1, TUT4, OAT, PRKACA, SLC25A5, ATP6V1A, SMARCA4, RNGTT, DHX30, KHSRP, RUVBL2, ANP32A, SRSF3, KRT35, MTPAP, G3BP1, PSMA1, TRIP13, WBP2, PRKACB, HNRNPM, SPEG,
RPA2, SRSF11, RPS9, ERGIC2, PPM1B, RBBP4, HNRNPH1, CLTCL1, DHX36, SEPTIN9, RBM28, STARD7, SF3B1, RPS4X, GAK, STRBP, GLA, MAX, RPS24, S100A11, YBX1, KRT4, MAPK8, LSM14A, ANAPC5,
NUDT16L1, EIF3F, TRIM45, TEC, KRT17, FLNB, SNF8, NF1, TBC1D1, PKN3, YTHDC2, PIP, CYFIP2, ARL5A, SLK, RANBP2, CNOT3, KANK1, NUP43, WDR82, STK4, COPG2, RAP1A, KRT24, GNAO1,
KRT78, VPS35, SNX1, SNX9, EXOC8, ATM, NOP56, MMS19, VIM, IFFO2, RARS1, VAPB, RPL28, TUBB4A, RAB13, ARFRP1, NOMO1, RANBP1, SNRNP200, TLK1, GFAP, CLCN7, HELLS, LRRC15, CARD9,
COXFA4, VRK1, SH2D3A, HSP90AB4P, SMAD4, PSMD12, NKIRAS2, DDX21, RPS25, NUP93, RPL23, CIZ1, IMMT, BCAS2, STRAP, ERBIN, PFN2, PRKAG1, PRPF19, PRPF6, GCN1, PAIP2, AASS, SNAP29, IKBKE,
CSNK1E, ILK, SNX2, PYGL, XRCC4, CCN1, TTI1, PIK3R1, TRIM28, SMAD2, GBF1, UBA52, CAND1, MYO6, SHC1, EEF2, CYP4Z2P, RPL19, U2SURP, GDI2, PSMB3, NCBP1, HARS1, KRT6C, MNAT1,
DOCK1, YES1, DYNC1H1, STK3, BCKDHA, SSB, CAPN2, GAR1, MYO1E, PITPNA, ATP2B3, TEFM, SEC24A, RPL6, LAMP1, VPS29, SRSF5, IPO9, TUBA1B, RASSF5, CSE1L, SSRP1, DDX27, ARL1, SNAPIN,
KCNH2, EIF2AK1, RB1CC1, TGM3, ROCK1, HNRNPF, RFC5, HGS, CHD4, GNAL, IDH3G, TNIK, BLK, DDA1, ATP1A3, RAB3GAP2, CCT6A, RPL7A, TUBB3, DDX52, ARF6, ATXN10, ANXA1, EXOC4, DPM1,
ITGB2, GTF3C4, PSMD13, MRPS22, GNAT3, EPRS1, CRKL, MORC3, HSP90AA1, TSR1, CDK2, CLN5, H1-2, EPHA5, HNRNPK, SNX15, DAZAP1, PDCD6, PIP4K2C, SCYL1, EXOC6, ARL8B, KRT2, TECR, PDCD6IP,
SLC25A11, CAMKK2, NUP153, NKRF, FER, CLTA, RPS8, IGF1R, SLC25A3, MCM4, PDIA3, RBMXL2, ATP2A3, VAMP3, MYO5C, KEAP1, KIF11, ILF3, GRSF1, LAMP2, PGAM5, PRKAB2, SMARCC2, KLC1, CHP1,
IDH3A, CCT2, DOCK8, MCM7, PTPN6, RPS19, DDOST, ZC3H4, IPO5, BABAM2, TBC1D9B, SEC61G, WDR45B, SNRPB, SEC16A, CSNK2B, PTPN1, PRKAR2A, RPL15, DSP, FKBP8, LMNA, LGMN, TMEM160, BLOC1S4,
PSMA4, EPB41L2, ATP5MF, CLGN, ZNF510, WDFY3, MCM6, HNRNPUL1, CIB1, FUS, CCT4, CAPZA1, GABARAPL1, EXOSC4, DDX5, MYH9, HSPA6, YKT6, SNX5, TIA1, H1-10, TUBA4A, CAMK2D, TAOK1, AHCY,
EPHA2, HIGD1A, RPS11, F7, KRT10, CCT3, TARDBP, JUP, GOSR1, ASPH, EML3, MPP2, OTULINL, PKM, UBE3C, PDS5A, GSK3B, AP3S1, AURKB, GPRC5A, SLC25A1, EHD4, MARS1, RIC8A, MAP4K5,
HAT1, NUDT1, LARS1, DKC1, PPP2CA, NQO2, TUBB1, IDH1, PPP6C, ZWILCH, JAK2, WDR5, TBC1D10B, ATP5MG, SLC25A6, TUBB8, PDHA1, PPT1, PTK2, HNRNPA2B1, TNPO2, GOSR2, SEC63, SRSF4, SLC25A12,
SEC23A, HSD17B10, EWSR1, NEDD4, RNPEP, TBC1D4, IKBKB, CYRIB, SYNJ2BP, PRMT5, SAP18, DHX9, RBBP6, EXOSC2, PHB2, HSP90AA2P, SFT2D2, SACK1A, RPL18A, HSD17B4, KIF5B, RAB39A, STAT5B, SRSF1, ATR,
TRAPPC4, KARS1, DNAAF4, FAU, FBXO30, SRSF10, RIPK2, STOML2, UNC80, ACTN1, RUFY1, GABARAPL2, TAF15, SCAMP4, AP3M1, PSMD11, FBXO38, REPIN1, RPN2, SNTB2, CSNK1G1, TUBB2A, MAPK13, SMARCA5, RPL22,
GFPT1, PSME4, HOOK1, LSG1, C1QBP, DOK2, PRPF38B, PRPF39, NUP35, DUT, AGGF1, STRN4, PLEKHA1, LRPPRC, WDR77, RPS15A, EXOSC9, DLD, SEC61A1, ELMO3, CUL4A, HYOU1, NUP85, IDH2, COG3,
STRN, AHNAK, IGHG2, ATP6V1H, EIF3B, HIP1R, BICD2, ALDH1B1, EPHA7, RPL10A, VAPA, AAAS, COQ8A, AKAP8L, RFC4, SEPTIN10, EXOSC3, DCAF7, RPS6KA1, RPL13A, STAT6, PFKL, BTK, NAPA, CCNB2,
PSMC5, PRKCG, COLGALT1, PRKCQ, HADHA, SERPINB8, NUP160, SRSF2, TNFAIP8, RAC1, CCT5, PWP1, GABARAP, PRKD2, PSMB2, ATP1A1, PLEKHF2, FRYL, DNM3, SRRT, KLC4, AGK, PRKCZ, DYNC1LI2, TRPS1,
SEPTIN2, GRTP1, HNRNPA3, GSK3A, ELP1, NBR1, IQGAP2, DUSP3, TAP1, PSMA6, POLR2B, TBC1D15, S100A8, TBK1, RPL34, CALR, MVP, FUNDC1, EXOC1, KIF5A, STX4, MYO1F, TELO2, PKN1, BNIP1,
HNRNPU, HPRT1, PPA1, NUDCD2, RABGAP1, PACS1, PPIA, ERGIC1, FYCO1, AIFM1, XRN1, SF3B4, WDR11, HADHB, XPO7, UBA7, LRBA, PDCD10, TOP2A, CUL4B, ARHGEF1, GANAB, PRH2, CNN3, SEC22B,
MTA2, TRA2A, CAB39, RPL30, CDC42SE2, IDH3B, MAP3K2, VTN, AGPAT5, ANXA4, TUBB, SACM1L, TLN1, CSNK1A1, TRAPPC5, LETM2, MAP1LC3A, OPLAH, COG7, CLIC1, SH3BP1, TMED1, GPC4, ATAD1, SQOR,
PCMT1, DYNLL1, NUP88, HNRNPDL, GOLT1B, ATP2B4, SGK1, MAP1S, FGR, PPA2, DCD, IGF2BP2, RFC2, CSNK1G3, PLS1, ATP6V1D, ANXA7, CAD, SERBP1, SLC25A13, SAFB2, NUP37, AP1S1, ZMPSTE24, USP15,
EIF4G3, SIGMAR1, GALK1, CDK9, SEH1L, ARHGAP4, HRNR, XPOT, RPLP0, WEE1, CDK1, M6PR, RPL10L, GSN, UBR2, RAB1A, TGFBR1, ATP6V1C2, ATP2A1, DLAT, CAMK2B, RPS6KA5, STAM, BAG4, MTHFD1,
NSMAF, GMPS, EIF3I, RPL8, EPDR1, XIRP2, MDH2, LCP1, DGAT2L7P, EIF3H, MARK3, COPB2, LMAN2, EIF6, ATP5F1A, SART3, NUP50, ARCN1, ATP4A, TNK1, RPL14, CDC42BPA, GPHN, PAK4, IMPDH2,
RALA, NRAS, NUP62, PRKAB1, DDX24, MAPK14, ATP6V1B2, MTDH, AAK1, G3BP2, PSMA7, NIBAN2, NONO, PLOD3, TMED10, STIP1, CAP1, RAF1, FASN, VPS51, ACADM, WASHC4, ATG4B, MYO9B, SELENBP1,
PPP1CA, STAT3, NF2, DIAPH1, SCARB2, FGFR1, MOGS, SERPINB13, QARS, VPS36, RAB33B, H2BC21, STX17, PGK1, PCYOX1, ARFGEF1, CAMK2G, CKAP4, MAP1LC3C, KRT1, DSC2, CNOT11, NAP1L4, PIGR, AAMP,
LGALS7B, SURF4, CDK11A, SEL1L, PIK3CG, SSR4, AGL, HDAC1, SPC25, PRDX2, WLS, KRT33B, PLS3, STX3, ATP5F1B, ACTBL2, SH3GLB1, CHMP6, RPL3, RAB43, AHSA1, MAP4K2, ARAF, NCKAP1L, AHRR,
XRCC5, DDR1, NUCLEOLIN, EXOSC1, KPNA2, RNH1, SERPINH1, PCBD1, RANGAP1, KANK2, MAPK3, CTPS2, ZNF609, U2AF1, MARK2, PRKCB, KRT14, GPC6, FES, PSMD3, ZMYM2, IPO7, TSR2, PRRC2C, TESK2,
VDAC2, PDS5B, NAAA, TCP1, MAPK15, GMPPA, STX18, ATG2A, NCK2, RRS1, MAP2K1, CUL3, SF3A1, RTRAF, PLAA, HNRNPL, GNA11, STAT5A, TARS1, RAB20, PDHB, PHB1, RPS6KA4, ILKAP, ACVR1,
LUC7L2, UBA5, ARHGAP1, RAB9A, AP3D1, ABCB7, AMPD1, PSMB4, GTPBP4, MCM5, PRKAA2, EIF5A, KRT82, CAPZB, PDZD8, DOK7, FLII, SNX6, TPP1, PIK3C2A, VCP, SPTAN1, TUBGCP2, RRAS, EPHB2,
YTHDF2, TEX10, NUP58
